Set: MP:0005089 decreased double-negative T cell number
Species: Mus musculus
Database: Enrichr library MGI Mammalian Phenotype 2017
Set type: genes associated with a phenotype

Genes (31):
Cdk6, Flt3l, Foxn1, Gata3, Gfi1, Gpr15, Ikzf1, Il2, Il2rg, Kat6a, Kitl, Kmt2e, Lcp2, Lig4, Lrfn2, Mcl1, Mdm2, Msi2, Ncaph2, Nfkbia, Notch1, Pax1, Prkdc, Ptcra, Rad50,
Rag2, Rnf8, Rorc, Spi1, Tap1, Vav1
